Hist2h3c1
Mus musculus, miEAA, miRTarBase mature

microRNAs (4):
mmu-miR-3082-3p, mmu-miR-509-5p, mmu-miR-145a-5p, mmu-miR-680
